# DNMT3B (DNA methyltransferase 3 beta)

Organism: Homo sapiens
Source: TransmiR v3, ChIP-seq

Level 1: binding at a predicted promoter (18):
hsa-mir-10393, hsa-mir-10396a, hsa-mir-12136, hsa-mir-153-1, hsa-mir-3124, hsa-mir-3155a, hsa-mir-3648-2, hsa-mir-3912, hsa-mir-4477a, hsa-mir-4793, hsa-mir-5087, hsa-mir-548ar, hsa-mir-5693, hsa-mir-6077, hsa-mir-612, hsa-mir-663a, hsa-mir-7-3, hsa-mir-7161

Level 2: binding at a promoter supported by high-throughput data (15):
hsa-mir-107, hsa-mir-1304, hsa-mir-3064, hsa-mir-320a, hsa-mir-324, hsa-mir-4459, hsa-mir-4461, hsa-mir-4485, hsa-mir-4639, hsa-mir-5047, hsa-mir-581, hsa-mir-636, hsa-mir-6514, hsa-mir-6805, hsa-mir-943
